superficial stratum of r3Co
Mus musculus (genes given as human orthologs), Harmonizome dataset Allen Brain Atlas Adult Mouse Brain Tissue Gene Expression Profiles

Set type: tissue
Association: gene-tissue associations by differential expression of gene across tissues
Measurement: gene expression by in situ hybridization

High expression (1267):
PTPN6, SPRR3, ACER2, NDUFC2, PYGM, FIGNL1, FOXD4, CDC37, CRYZ, TSSC4, TEDC2, TERB2, ST7, ARHGEF12, CHRNA9, NSUN5, MYH14, CDH3, CDC40, S1PR3, EEF1AKMT2, C3orf18, LPP, KIAA1614, MEX3A,
RHOQ, NRARP, CA7, SVEP1, FMN1, CCDC126, SNX24, MSANTD4, TWIST1, ZNF790, ATP5MG, CKB, UBE2D2, MCRS1, AP5S1, APOM, PITRM1, PTH1R, LSAMP, SEMA7A, ELOVL2, KYNU, COX6A1, TBC1D7, AP5B1,
DHRS3, TLE3, VSX1, ACKR5, ADGRG3, MORC1, GZMA, ALPL, FCER1A, DHPS, CNTN5, DNAJC15, LGALS3, SLC2A10, RAD23A, STYK1, DYNC1I1, ARMH3, C8B, ZDHHC5, INHBB, MMRN2, PGGT1B, OCLN, TERT,
ATL3, MAFB, DOCK2, OTUD7B, SOAT1, FZD9, OR52J3, ZNF488, SEPHS2, WDR76, DVL3, CSRNP1, KRT23, KCNK18, TEK, ATP5PD, MRPL13, CENPH, KLC3, LMAN2, MRS2, GLB1L2, EPS15L1, OTOL1, KANSL3,
HMCES, CYP27A1, OSGIN1, GSX1, RNF207, HSPBAP1, SF3B5, CRYBA2, CYP4F12, CCDC117, ADSS1, WHRN, YAP1, GOSR1, LOC100130301, PAQR4, ZYX, ROPN1L, LPXN, FBXO40, GRK2, C12orf71, CCDC85A, EDAR, OR51S1,
PYCR3, RIMKLA, YIPF6, ZNF267, MTRES1, TRPC5, ACSM2A, ANTXRL, PSMD12, SULT1C2, RENBP, CWC22, STK24, NNMT, RTL4, SLCO4A1, MTHFD1, CD28, NPR3, KCNQ4, NRM, WNT11, EIF2B4, RBMX, COX4I2,
PCGF1, STARD13, TMEM120B, RXFP4, DTX2, CCDC63, GLDN, PRXL2C, UQCR10, PKN2, EBNA1BP2, WDFY1, TSEN54, GNAT3, RPP25L, BIRC5, TXLNA, SCRT1, ARID5A, PIR, STXBP3, PRELID2, LRAT, CNOT1, SERPINF1,
HSD17B12, ESAM, TRIM37, DPPA5, ZFP36L1, PIEZO2, GGH, MREG, MS4A3, STAC2, MICALL1, MRPL47, P2RY13, CROT, TAF6, PTAFR, SLC25A31, RHBDF2, PCNA, SMC1B, NOL10, FH, VWA5B1, HPGD, LDAF1,
CKM, TP53BP2, SYNRG, ETNK2, REC8, PLBD2, CHRAC1, ATAD3A, MID1IP1, ITPK1, POLR1E, MRPL17, GAS6, LGMN, ZNF367, GRXCR2, CDH17, SPMIP3, FBXL9P, WDR86, RIBC2, OR52B4, TMEM186, FGF1, CDO1,
ZNF416, CEP70, CLMP, TDRD9, KDM6A, ADRM1, NGFR, BBOF1, CFAP298, VSIG10, SLC36A3, FAM216B, PRMT3, PPP6R3, TRNP1, FBXL21P, ADGRF2P, COX7A2L, FKBP7, UCHL5, ADGRG4, CYP20A1, PDSS1, RANBP10, SOX6,
LRRC8A, EFNB1, ARL4D, MCUR1, F2, SDR39U1, TSFM, FBLN7, PLA2G6, PPARG, CLDN1, RCN3, DCTD, CISD1, LCORL, PPP1R13B, HES2, GLMP, MFAP4, CLEC6A, DHDH, POLD4, CXCR5, CYSLTR1, FMO4,
TMEM69, EMILIN3, METTL23, GEMIN6, RHOT2, KYAT3, P3H2, XKR8, POU2F3, FBLN5, ADGRA2, MAP4K1, COL9A3, FGD2, ATF6, CYP2F1, LOC102723545, ATAD2B, IL6, C5orf52, ASB11, TCIM, GPR108, POU2F1, LIFR,
AUH, AGAP3, PVALB, LTAP1, CHCT1, TYMP, ELOVL5, NRTN, RUSC2, ID1, EPN3, UNC13D, WDSUB1, PITX3, EOGT, NPHP4, TMEM98, CXCR6, GSX2, EDA2R, SLC35G1, SLC26A2, THYN1, SSC4D, SSTR3,
HIC1, RBM15B, FAF1, PACSIN2, OLIG2, ELF2, DDX60, OR6K2, PUS3, C1orf115, ATP1B2, MUC6, CIMIP5, SSPOP, SHMT1, NFE2, NUDT21, NOL8, TAX1BP3, STON1, RHPN1, RALGAPA2, CSRNP2, RASSF8, SPRYD4,
TLX1, PSMC1, HP, MTRR, SLC16A9, CLDN2, RPTN, NDP, C12orf42, GPR119, C6orf47, FERMT1, SPATC1, IFNE, REX1BD, MRPL1, UQCRHL, DELE1, RCOR1, ESRP1, VWC2, FANCG, DTD2, RGS1, CHST14,
RASGRP4, TRPM3, SLC2A5, ZNF627, ZNF383, TOR3A, SCNN1B, SLC25A3, CD226, DENND10, ARHGEF6, NR1D2, BNIP1, ANKRD29, YAE1, SAXO2, PLPPR1, TPCN1, EMX2, RFC2, CFAP57, ZCCHC8, OR6A2, SHCBP1L, ZNF804A,
PCOLCE, KCTD8, KAT14, OTX2, SERPINB9, ZBTB48, DCTPP1, MRPS12, MRPS24, CDR2L, LDHD, ESM1, ACTR6, SLC46A1, TIMD4, HSD17B10, BZW2, MAP3K14, VPS37B, NFYA, PPM1B, ATP5F1A, PHPT1, TMEM108, TBX20,
SIRT3, PGPEP1, NAF1, PHKB, GBP2, CABP2, LOC81691, ADCY8, PLAG1, TFAP2A, GRB14, PXMP2, TRMT5, SOSTDC1, TBX10, NIBAN2, TAS2R46, RPS10, PICALM, EIF2S3, LRRC49, F11R, WIPF1, SPHKAP, PNMA3,
TXNL4A, ETV6, KPTN, EHD1, ADGRG7, ATG2A, ANXA5, BRPF1, PLIN2, KCNE2, CLEC12B, STX18, FADS3, DNAH10, CFAP91, PRICKLE2, CXorf65, IGFBP2, DAZ2, ATP6V0A2, FBXL15, CYP4A22, ATP4A, MGAT3, CUL5,
HOXA9, DNAJC5G, PLA2G10, PEX10, ADGRF3, COTL1, UBE2D1, NOP53, TAS1R2, CUL2, WLS, NAT2, KANK2, SLC39A2, SBSN, MTHFD1L, C1RL, FLII, AARS1, NUDT9, NOTCH2, KCNK13, FADS6, VCAM1, CSAD,
TRAF2, LCP1, TRIM35, MARF1, ANXA9, SLC25A36, SNX5, POLR3E, CD200R1L, ZNF616, ST3GAL3, XCL1, SLC12A7, MPC2, VNN1, BACC1, GHSR, SLC16A4, L3MBTL4, PIPOX, EDF1, LPAR2, TRAF3IP3, ODF2L, COL8A1,
MYH11, MRC2, BOLA3, BHLHA9, ECRG4, UQCR11, TTC39B, GPR150, IL17RD, SCG3, ING3, CCL20, TNS2, GOLGA1, ADCK2, UNC119B, CNOT9, SF3A1, TMEM154, SUSD6, UBE2T, FOXC1, CTR9, KLRB1, HIGD2A,
ADARB1, TEX13A, C1QTNF5, FOXD3, SLC25A20, USH1C, FAM174C, SAA1, PAG1, PPIP5K2, CBLN4, LYRM9, MIP, GPX6, HOXB9, L3HYPDH, DQX1, DHRS1, SDR9C7, TCP11L1, HEMK1, MAP1A, CCPG1, CDC34, ZFP28,
FANK1, EIF2A, SEC13, ESRRB, IGF2BP2, MDGA1, ACOX2, HDLBP, GOLIM4, TP53INP2, PLA2G4D, OGDH, EEF2, SSH2, SIRT5, ABHD3, EXTL2, NDUFS1, SUV39H2, TRNAU1AP, RHOG, SELENOT, MRPS21, TEAD1, TPT1,
SLC6A17, LAPTM4A, SDS, RINL, GYPC, AQP5, RBM34, FAM219B, TFPI2, ANKIB1, PRPF4, CCDC171, BMP6, PTAR1, SMPD1, CD22, ARHGEF19, SNTA1, BAX, BAMBI, MIGA1, ANKRD40, LRRC32, BNC2, ENPP2,
ELK3, NOTCH3, SAMD7, SH2D4B, BOP1, BANF2, ANAPC11, SOST, ZFP3, ACO2, FOLR1, SNX27, ANK1, ETFA, NIFK, ZNF175, HS3ST1, MAD2L2, ACY1, DIPK1C, DHX29, UFM1, SNAI1, DRC9, ETV2,
MLLT1, PGBD1, EFR3B, ATP5MC3, MICALL2, FAM47A, PCDHGA6, NAALAD2, RDH5, PTHLH, TUT7, TRPT1, TCL1A, SELENOO, ALS2CL, SGMS2, ZNF317, VCL, MAPKAPK2, WDR55, MRPS18B, ARTN, SEC11C, POMC, SYPL1,
ADAM21, CYYR1, ST13, ATP5MJ, BFSP2, ACAD10, ZZEF1, SLC15A3, FOXD1, CCDC93, GAB2, ADRB2, ATP6V1B1, MR1, CD300E, GJA5, SGK1, EZR, NAGLU, LAMB3, TAX1BP1, SHROOM4, OTOG, ACE, LPAR4,
PDRG1, R3HCC1L, NEU1, OR51B6, RRH, ENG, ARHGAP33, STX17, LRRC59, GASK1B, MLST8, TIMM10B, CD82, ATP5PB, EPM2A, BOC, RTEL1, GAS2L3, CD164, ADA, PFKFB3, RPUSD4, CDC42EP1, ALKBH4, FGF5,
TNFSF12, PBXIP1, SYVN1, GCKR, KRT222, LRRC1, PSAP, NDUFS4, ZNF717, TTLL3, MPP7, ACVR1C, BTF3L4, SUCLA2, WFDC2, NFIC, BCAM, NCAPH, FGF2, DDAH2, SERF2, PSAPL1, ADAMTSL5, PIGF, AADACL4,
VWA3A, ARIH2, DMRT3, STIM1, PTCD3, NEK2, IQCE, COX4I1, CAB39L, LRRC39, DTNA, MCEE, PLA2G7, RRP36, NTRK1, LRWD1, TMEM50B, COPE, SLC22A4, PFKFB2, CCDC92, MIOS, DVL1, ZNF354C, SHPRH,
TAF4B, MMP21, PLA2G2C, TMEM101, TNMD, APBA1, HOGA1, ACSM4, MPPED2, ME2, CPNE3, RBP1, PRXL2A, TGFB3, SLC29A4, COL27A1, PATZ1, IMPG2, TMEM120A, MPHOSPH10, SNAPC4, ADTRP, TUBE1, PPM1J, CCR5,
CYP3A5, S100A8, LONP2, ITGB8, SLC24A5, MEGF6, INPPL1, IFT122, NRAS, TEX55, GTF2E2, EPX, NOAZFP, SERPINH1, TGFBRAP1, NELFE, TUBGCP5, RPS6KA1, SLC25A19, SLC5A6, MTUS1, ACAD9, LILRB4, ZXDC, NDUFA2,
EHD4, RAP1GAP2, ZCCHC9, AOX1, STRA6, HIGD1B, MZB1, TBXA2R, OOEP, PHLDB1, HPD, NCKAP5, GPCPD1, MYBBP1A, ATP2A3, SYN3, CASS4, NUMA1, C2CD3, UPK1B, HAL, RAPGEF5, CCR6, ARFIP1, ENPEP,
LRRC26, FOXI1, RPL28, DUOXA1, ERBIN, TEKT4, HYAL3, ASPRV1, ARMH4, CDK5RAP2, NABP2, ITIH2, OSER1, WDR5, ALKBH5, CD74, SYCE1, CDCA7, SPP1, BLVRB, AGA, C2orf42, MMS19, PSMA1, NPFF,
NEFH, MYO1C, MRGPRX3, MEF2B, HOXC5, GCK, ABCA4, JHY, PDGFA, TJP2, BCAN, HMGCS2, C16orf90, PALM2AKAP2, UBXN7, TMEM232, KLK7, POMGNT2, TLL1, MANSC4, DGKQ, ITGB4, SULF1, CTNNA1, HOMER3,
GDF7, ASB2, WDR36, MELTF, GDF9, BCL6, PDS5B, MTMR9, KDM4C, INHBC, COXFA4, PIK3C2A, TRPC4AP, SOS1, UBL3, CD48, PRDX5, TMCC3, TP63, F13A1, EIF2AK2, NCOA2, TCN2, LGI2, MXRA8,
ZBTB46, CDH15, SLK, VARS2, MCOLN3, NIBAN1, XRCC6, POLR3C, FAM110C, HEY2, KCNJ10, TRPV4, MAPK1IP1L, IDH3G, UTS2R, IRX1, EPHX1, PLBD1, IGFBP7, FAM78A, LRG1, BBC3, KLHL30, STRC, ESCO2,
SUOX, IQCK, DAD1, BCAT1, RBM38, PCBD2, NUDT7, ITIH1, ALKBH6, USP8, JMJD8, P4HA2, CD6, CCDC157, DSTN, CYP1A2, RPAP2, GTF3C1, LIM2, AP1M1, DNAJC1, WASHC1, SYTL2, KLHDC7A, ATP5MC1,
ASGR1, PLA2G2F, PAICS, MRPL12, NCKAP1L, PNPLA7, C1orf21, GDAP1L1, SCYL3, AXL, RABEP2, ANAPC13, PRKRA, BLNK, ZBTB7A, COL8A2, TRPC7, TNFRSF17, BICC1, TTC21A, TSSK3, PLEK2, C6orf136, CEP57, CNGA2,
CHST15, TRIM60, FAM90A1, INHBA, CCL13, DNAH7, DAAM2, NDUFA7, CDKN1A, FBRS, RHOT1, HNF1A, CEP295NL, GATA4, TRUB1, FRMPD1, LOC152586, LURAP1, ERP27, SLC25A41, DDX25, FADS2, NLE1, OCA2, TMC8,
GNG5, RARB, MGP, SH3BP2, GUCA1B, FZD4, HEXIM1, ACY3, DMAC2, NT5M, SCN4B, GPRC5C, ZSWIM1, NFKBIE, IFT70A, RABAC1, LCOR, DENND2B, MAPK15, ARMC7, BRPF3, RAPGEF3, ATP2C1, E2F8, ANKS1A,
ABCC1, EFCAB9, PDIA4, RORC, CLIC5, ARHGAP25, TSPAN8, CACFD1, RPL18A, XYLB, TXN, GIPR, ZNF613, GNA14, CHD7, SCN10A, IVNS1ABP, FBXW9, SLC45A2, GUSB, SCYL1, ZDHHC6, SLC45A3, DNAJC19, PLCH1,
TIMM50, UBE3D, TMC5, CYP39A1, IFFO1, HOATZ, INPP5J, ICOS, CLDN8, STK17B, MPZL3, TTC24, GPR174, MAN2B2, TRMT2B, AP3S2, NCR1, PDHB, TRIM3, CDH26, CHCHD6, C1orf116, MMACHC, ASPH, APEX2,
GRIN2C, SACK1H, MAVS, HPSE, MMP24, GID8, FHDC1, CCDC33, RPS13, VAMP1, ECM2, UACA, INCA1, NTNG2, OR8D4, FAM117A, LRRC14, CCDC14, PGLS, MLPH, SFXN5, CFAP263, HOXD8, ASTN2, CHCHD10,
PDZRN4, HADHB, MUC20, MYOF, CDH1, BMPR1B, CDHR1, TRIR, ARHGAP10, SREBF1, S1PR2, TNFAIP8, RAD51D, FES, SPTLC1, ERCC6L, GPS2, CARD9, FOXJ1, F5, CFAP206, ALX1, FGD4, MCCC2, YIF1A,
LAT2, MTARC1, IMPA2, COX6B2, PPARGC1A, LEP, RNF43, CCDC60, RADIL, CNTFR, TAS2R39, DENND5A, PSD2, RPL37, NACC2, TULP1, OR51T1, DPEP2, GALK1, SLC16A3, FABP2, TPK1, RAI2, NAGPA, PDLIM4,
PLEKHM2, KCNJ13, NANOS2, DGKK, POLE2, IQSEC3, COL11A1, CCR1, CREB5, ZFAND4, PRPH2, BCCIP, CBY1, SPAG6, CASZ1, ZNF521, TIMM44, PLEKHG6, BDKRB1, TNS4, TBC1D10A, PRELP, SLC39A12, KCNE4, FOXR2,
RFX2, PPIF, GGACT, IVD, LSM11, STEAP4, TSPAN4, MALT1, LMX1B, FUNDC2, GNG13, PAGR1, SCAMP4, CFB, CYTH1, CHGB, ABTB1, ELAVL3, TAS2R14, OR52H1, MICAL3, SRGAP2, BSPRY, GJD2, HSPD1,
SLC6A18, NAAA, LOC100507656, SYNDIG1L, NXPH4, APBB3, EXOC3L2, GUCA2A, CCNI, CPAP, C15orf61, PCIF1, GLTPD2, CCBE1, CLEC16A, PARD3, OTOP2, ABCA8, CDK6, ABHD16B, TTLL4, PDLIM2, NOL12, POPDC1, OXTR,
TTLL5, MEI1, IL2RB, PGBDF, LIPK, LDLRAD3, TKFC, PLSCR3, MYO7A, STK32B, ITPRIPL1, LIF, GPT2, SFTPA1, HGSNAT, RSBN1, VTN

Low expression (344):
RDH16, ADGB, AGO2, KNTC1, DLX4, IFT54, AKT1S1, CEMIP2, CREG2, PTOV1, DNAJC25, SPINT4, ACAP2, ZFP1, CRELD2, MYH13, GDF15, LRRC72, TAFA5, PRKG2, HJV, ADH4, SLC27A3, ZNF558, MRPS6,
POM121L2, NTN3, BPIFA3, CD80, TIMCC, B4GALNT2, SPRED3, CIDEA, TMEM87B, WRNIP1, CRPPA, ARNT2, AFF4, LRR1, YTHDC2, FUBP3, RPL21, GOLGA5, UBALD1, TFE3, TXNDC17, DCUN1D4, PKD1L1, FAM76A, RAD1,
CLCN1, FBXO10, INTU, STRN, PNCK, RTL1, GPC2, WDR72, SELP, NSF, HGF, AIPL1, HDGFL3, COG3, RHBDL2, HELT, TMEM238, TNFRSF13C, SH3GLB2, PTPRG, ZNF513, ARL16, GNGT1, SACK1F, SEZ6L,
ODF1, ZFP57, USP27X, TPGS1, ZNF569, TENT5A, MAPKBP1, RNASEL, TMEM50A, DUT, SF3B1, UBE2R2, LOC100505767, IL17D, FAM228A, AGBL2, VCPKMT, MRPS5, PIAS2, PROKR2, CENPK, L3MBTL1, CFAP36, TMEM131L, TCERG1L,
ATP8A1, C1QB, DCX, GALNT5, GPR146, ASB4, PPP2R1A, SLC1A4, REG3G, RAD52, TMEM82, LPCAT1, USP6NL, PPP1CB, B3GNT1, FBXW11, CFP, BRD3, JPT1, ELF3, PCNP, PILRA, DDOST, ESD, WIPI2,
FARSA, KCNN3, PTBP2, WDR25, CLCN2, PGAM5, FSCN1, SGSM2, HERC4, MID1, DGUOK, UBE2Q2, GNL2, BLOC1S6, TTC7A, SPIDR, RPRD1B, UVSSA, ZNF688, NR3C2, MBOAT7, AGTRAP, ROCK1, GPSM3, PSME1,
ADGRA1, RAB26, CIB2, TMEM86B, TOP3A, SPRTN, QRICH2, PAK6, MAGOHB, SPRYD7, TRPV1, PTPN14, LZTS3, ARMCX3, FLT3LG, SACK1B, TNFRSF11A, UCN3, CRYBB3, THSD7B, TLL2, DCP1B, AGL, WIPF2, COMMD1,
CDCA4, FBXW2, DERA, GINS1, BSDC1, TNFRSF19, OMP, EPHA3, STARD4, TFAP2C, GET1, LASP1, ASF1A, WAC, NLGN1, RHOV, CCDC34, TMEM81, GPM6A, UNC13A, SLITRK4, CST6, AGBL1, CSMD1, CACNG4,
MEOX2, HNRNPAB, RBM27, RAD17, GARNL3, HPF1, ZNF579, OSCP1, CMTM2, NRL, CTDP1, GPRASP3, PTK6, TRMT10B, IL33R, SPDYA, FBXL2, HTR4, SPESP1, FGF23, SUSD3, CYP1A1, JAG2, CAMKK1, NT5C1B,
DBNDD2, MAP4K5, MED11, CAMSAP3, SIMC1, PLEKHS1, SPDEF, CNPY3, VSTM2B, CELSR1, NOPCHAP1, SPRN, GPER1, L1CAM, C19orf53, ALX3, ASTN1, KCTD4, ZMYM2, IFT172, VEZF1, FTMT, NPTX2, RAB40B, KHSRP,
LRFN3, FCN1, ZFR, CCNA1, RBPMS, ABI1, TYW3, PPP1R21, TMEM33, COA8, GIMAP1-GIMAP5, DNAAF5, ATP2B4, CCER1, MRM2, FXYD6, ZMYM6, FARSB, BOK, ARID3B, ORMDL1, PIGN, SET, SPATA32, LIMCH1,
CYB5A, SNRPA1, ZFR2, CLCN7, SPOCK3, SPPL3, ZNF407, TLE2, PANX1, FAM151B, RTKN2, BOLL, SLC25A29, GRB2, CYLD, SIGIRR, SLC8A1, MORN4, PAMR1, SEC61B, FNDC9, SIRPA, TPST1, FBXO25, LPAR6,
PKMYT1, SLC22A1, RNF166, RASGEF1A, PNRC1, NOD1, XPNPEP1, RPS6KA4, GLB1L, DDC, AGPAT1, HACL1, VAPA, TSC1, KLHL7, NR0B1, ARHGAP23, PTP4A1, LNPK, GAPT, KIF24, SIM2, HIKESHI, ZC3H11D, ATR,
GK2, FAM167B, CSPG5, SLC24A3, RERG, SCN4A, SGCB, PTPRO, MYEF2, HAP1, LHFPL4, KAT5, CPXM1, ZNF583, NPY2R, MMD2, HTT, SCN2A, MMP17
